Organism: Homo sapiens
Source: Enrichr library Rummagene kinases
Set type: gene sets mined from supplementary tables of open-access papers
Resource: https://rummagene.com/

Genes (47):
- AMBRA1 (autophagy and beclin 1 regulator 1)
- APPL1 (adaptor protein, phosphotyrosine interacting with PH domain and leucine zipper 1)
- ARFGEF3 (ARFGEF family member 3)
- CACNB4 (calcium voltage-gated channel auxiliary subunit beta 4)
- CCDC85C (coiled-coil domain containing 85C)
- CDH18 (cadherin 18)
- CELF1 (CUGBP Elav-like family member 1)
- CELF2 (CUGBP Elav-like family member 2)
- CTTN (cortactin)
- DCPS (decapping enzyme, scavenger)
- DNHD1 (dynein heavy chain domain 1)
- ENDOU (endonuclease, poly(U) specific)
- ESR2 (estrogen receptor 2)
- FGD1 (FYVE, RhoGEF and PH domain containing 1)
- HPS1 (HPS1 biogenesis of lysosomal organelles complex 3 subunit 1)
- HRH4 (histamine receptor H4)
- ISL2 (ISL LIM homeobox 2)
- MTTP (microsomal triglyceride transfer protein)
- MYH2 (myosin heavy chain 2)
- NOVA1 (NOVA alternative splicing regulator 1)
- NR3C2 (nuclear receptor subfamily 3 group C member 2)
- NRXN1 (neurexin 1)
- PEX5L (peroxisomal biogenesis factor 5 like)
- PIGA (phosphatidylinositol glycan anchor biosynthesis class A)
- PLAC1 (placenta associated 1)
- PLEKHM3 (pleckstrin homology domain containing M3)
- PRICKLE3 (prickle planar cell polarity protein 3)
- RPSA (ribosomal protein SA)
- RPSA2 (ribosomal protein SA 2)
- RUNX1 (RUNX family transcription factor 1)
- SLC37A1 (solute carrier family 37 member 1)
- SLFN5 (schlafen family member 5)
- SRRM1 (serine and arginine repetitive matrix 1)
- ST7L (suppression of tumorigenicity 7 like)
- SYNPO (synaptopodin)
- TBC1D16 (TBC1 domain family member 16)
- TIMD4 (T cell immunoglobulin and mucin domain containing 4)
- TLR1 (toll like receptor 1)
- TMCC2 (transmembrane and coiled-coil domain family 2)
- TMEM132C (transmembrane protein 132C)
- TRHDE (thyrotropin releasing hormone degrading enzyme)
- TRIM10 (tripartite motif containing 10)
- TRIM26 (tripartite motif containing 26)
- USP13 (ubiquitin specific peptidase 13)
- VSX1 (visual system homeobox 1)
- XPO1 (exportin 1)
- YTHDC2 (YTH N6-methyladenosine RNA binding protein C2)

Gene set: PMC7299312-pgen.1008601.s017.xlsx-Normal DM DE association-Unnamed 10 DMPK
Study: PMC7299312
